cellular response to interleukin-17
Gallus gallus, Gene Ontology annotations

Any process that results in a change in state or activity of a cell (in terms of movement, secretion, enzyme production, gene expression, etc.) as a result of an interleukin-17 stimulus.

Identifier: GO:0097398
Synonyms: cellular response to IL-17
Parent terms: is a cellular response to cytokine stimulus; is a response to interleukin-17
Child terms with annotated genes: interleukin-17-mediated signaling pathway (12)
Aspect: biological process
Evidence codes: IEA electronic annotation

Genes annotated directly: involved in, IEA (4):
- NFKB1 (nuclear factor kappa B subunit 1)
- SRSF1 (serine and arginine rich splicing factor 1)
- SOCS3 (suppressor of cytokine signaling 3)
- NFKBIZ (NFKB inhibitor zeta)

Further genes annotated to more specific terms (11):
- IL17REL (interleukin 17 receptor E like)
- TRAF2 (TNF receptor associated factor 2)
- IL17RA (interleukin 17 receptor A)
- TRAF6 (TNF receptor associated factor 6)
- NOTCH1 (notch 1)
- IL17RC (interleukin 17 receptor C)
- IKBKE (inhibitor of nuclear factor kappa B kinase subunit epsilon)
- USP25 (ubiquitin specific peptidase 25)
- TRAF3IP2 (TRAF3 interacting protein 2)
- TRAF5 (TNF receptor associated factor 5)
- IL17RD (interleukin 17 receptor D)
